Transcription factor: GCM1 (GCM transcription factor 1)
Species: Homo sapiens
Database: ChEA3 tissue library, hematopoietic
Content: genes co-expressed with the factor in samples of this tissue

Co-expressed genes (300):
EMX2, SLC25A48, PPM1N, LMO3, HMGN1P14, MTHFD2P1, RPS3AP46, CELF5, SDC3, CELF4, EFR3B, ZNF66, GRIA4, AC091493.1, NOVA1, BCDIN3D, GPR85, GBP1P1, TRIM72, UBTFL9, CHST5, HES7, RP5-875O13.6, ZNF688, KLLN,
SFI1, CACNA1A, GABBR2, PDGFA, AC004386.4, POU2F3, RP11-93O17.2, PCNX2, CACNA1E, CNKSR2, DPP6, SOWAHB, HINT3, TFAP2C, CFAP157, CTC1, SCUBE1, CSKMT, PPIL6, RP11-113I24.1, CTD-2062F14.2, ENPP1, ADRB1, AC008686.1, TMEM107,
MIR9-1HG, GFY, FAM110D, RP11-354K4.1, SCAND3, IGLV3-4, NIFKP4, AC004870.5, ALG14, RP11-451G4.2, ADAMTS18, ELK2AP, IGLCOR22-2, MAPKAPK5P1, RP11-43P5.1, OR51G2, RP11-677O4.4, PCMTD1P1, FGF8, NPM1P14, CNOT7P2, PCDHB1, RAB12, HNRNPABP1, ZNF75A,
EXOC7P1, TMC5, KNCN, SNX18P14, MEIOSIN, OR4F16, OR4F29, PGBD4, GPR35, ACTR3BP3, DPP9, RP11-702C7.2, CTB-60B18.22, KLF14, ARHGAP44, EMP2, KCNK16, FGF18, CPEB1, MSX1, RAC1P9, OPN1MW3, UBTFL11, RP5-928E24.4, CDKL1,
CYP2G2P, LRRC37A, AC073150.6, TIMM50, ASS1P5, ABC7-42418200C9.1, RP4-799P18.5, FOXP2, RP11-451H23.2, ANKS4B, RP11-154D6.2, ZNF483, RPL3P8, RGS7BP, PTGIR, SLC35G6, GPLD1, RPL12P34, RPL12P23, TRIML2, ZNF578, HTATSF1P1, PGLYRP2, RP11-707M1.1, SYCP3,
PPIAL4G, AC064850.4, TLCD2, CCR4, OPRK1, AC083899.1, DUX4L45, IFNL4, PCDH17, MMACHC, RP11-500M8.6, CAMK2B, CEACAM18, MDGA2, FSD2, RP11-748H22.1, ST13P2, ARL6IP1P2, ZNF414, RP11-628J14.1, LLNLF-187D8.1, RPGRIP1, RP1-34L19.1, OR7E155P, SIX3,
PCSK6, HMGB4, SHROOM1, CTC-534B23.1, FUT2, KCNMB4, RHOXF2B, RPS2P45, ZNF280A, CRB1, CTB-54O9.9, RP11-529J17.5, RP11-17E15.1, FXYD6P3, RP11-627K11.5, IGHVII-62-1, AC005042.1, AC006499.9, AC007322.5, AC008622.1, AC008641.1, AC011380.1, AC012363.1, AC016734.1, AC018902.1,
AC022210.1, AC026449.1, AC055866.1, AC069499.1, AC073130.2, AC091304.1, AC098784.1, AC104581.1, AC105009.1, AC126407.1, AL049872.1, AL138751.1, AL158839.1, AL356135.1, AP001888.1, CR759815.1, CR847794.1, CT476828.15, CT476828.7, CT476828.8, CTD-2031P19.4, GU182354.5, GU182358.3, HCG19P, IGHD1-1,
IGHD1-14, IGHD1-20, IGHD1-26, IGHD1-7, IGHD1OR15-1A, IGHD1OR15-1B, IGHD2-21, IGHD4-11, IGHD4-17, IGHD4-23, IGHD4-4, IGHD4OR15-4A, IGHD4OR15-4B, IGHD5-12, IGHD5-18, IGHD5-24, IGHD5-5, IGHD5OR15-5A, IGHD5OR15-5B, IGHD6-13, IGHD6-19, IGHD6-25, IGHD6-6, IGHD7-27, IGHV1OR16-2,
IGHVIII-22-2, KRT18P53, NMTRS-TGA3-1, RP1-66C13.2, RP11-145M9.2, RP11-157B13.10, RP11-23E10.5, RP11-324E6.8, RP11-395E19.5, RP11-432M8.4, RP11-435I10.6, RP11-467N20.8, RP11-552E4.4, RP6-166C19.17, RP6-166C19.18, RP6-166C19.20, RP6-166C19.23, RPL41P5, TRBD1, TRDD1, TRDD2, TRDD3, TSPY16P, USP9YP22, USP9YP24,
WI2-1043J20.1, CTB-147N14.7, GS1-388B5.8, AC087651.1, TSPY21P, RP11-483E23.12, RP11-536P16.11, AC087499.8, CH17-184J24.5, SNRPGP2, AC063956.1, AC063956.2, RP11-507A3.1, CTD-2057D4.2, CT47A6, RP13-177J6.1, RP13-177J6.2, RP11-105L10.1, TRAPPC2P9, RP1-37N7.7, ELOCP13, TSPY18P, TSPY19P, CTD-2579N5.4, RP11-42I10.3,
RP5-1193P9.2, RP11-485B17.12, AC006335.10, KRTAP9-11P, CYP3A137P, CH17-223I5.7, DUX4L12, GU182354.3, AC010154.2, RP4-608O15.3, RP11-790L1.3, RP11-1236K1.11, KRTAP5-14P, AL135842.1, RP11-492L8.1, AP000351.4, RP11-153F5.2, PRAMEF28P, KSR1P1, RP6-166C19.12, RP6-166C19.13, RP6-166C19.15, RP6-166C19.16, RP6-166C19.19, RP6-166C19.21
